Organism: Homo sapiens
Source: Alliance of Genome Resources disease annotations
Evidence codes: IEP expression pattern

Associated genes (1):
- DNMT3B (DNA methyltransferase 3 beta): marker, IEP PMID:20127025

Disease: gastric body carcinoma
Identifier: DOID:6705
Synonyms: cancer of body of stomach; carcinoma of body of stomach
Parent terms: is a stomach carcinoma
